Transcription factor: ZNF705B (zinc finger protein 705B)
Species: Homo sapiens
Database: ChEA3 tissue library, hematopoietic
Content: genes co-expressed with the factor in samples of this tissue

Co-expressed genes (300):
AF213884.1, ZNF705G, RP11-1252D15.1, USP9YP30, RP11-498E11.2, RP11-28O3.1, MTND4P11, RP11-536C10.2, FTHL18P, CHCHD2P5, RP11-386G11.11, APOL5, RP3-437C15.2, OR10G2, TRBV21OR9-2, CTB-186H2.2, COX6CP5, SLC6A13, RP11-336A10.7, UGT1A5, OR6C70, FTH1P27, AC010731.4, XXBAC-BPG34I8.3, TMEM97P1,
CTC-457E21.10, RP11-359H3.4, RP11-481N16.1, CTD-2535P7.1, TOMM22P1, RPL23AP40, RP11-368J21.3, OR4C1P, MTCO2P25, CTD-2266L18.1, ABCG8, OR56B3P, RP1-66C13.4, KRT8P38, SIGLEC18P, BRD7P6, ARHGAP36, LL22NC03-102D1.16, LALBA, KAAG1, RP3-419C19.2, RP11-113K21.1, C9orf57, RP11-328J14.2, IGHVII-43-1D,
RP11-160N1.11, LGALS13, HSPD1P3, RP11-731C17.1, KRT18P51, RBM22P12, OTOA, KARS1P2, HLA-P, TUBBP8, LONRF2P2, RP11-730A19.7, RYKP1, GPR78, KPNA7, PGAM1P4, IMPDH1P6, YPEL5P1, COX5BP2, HTR1A, RP11-489C13.1, NXPE2, KRTAP5-8, TTC4P1, CYB5AP5,
ZNF705EP, AL121657.4, PTCHD3, NIP7P2, RP1-8B22.2, GS1-259H13.7, PHB1P11, TRBV6-9, OR56A5, RP11-30M20.1, RP11-846F4.11, ITIH6, RP11-157D18.2, NIPA2P1, THUMPD1P1, OACYLP, KRT74, TEKTL1, CYLC1, RAC1P1, RP11-62L10.1, CT83, KRT18P45, CTD-2014N11.3, OR52E2,
OTOP1, OSTN, TMED2, UQCRC2P1, MTND1P14, IL36A, OR4G2P, PHB1P13, ACTR3BP2, RP11-114N19.5, IL36G, ENTR1P1, RP11-361A23.3, SPDYE20P, IL34, RP11-231C18.3, CSN1S1, RPS5P7, CKM, ZNF736P11Y, DPP3P2, OR1L6, IFNA7, RASSF7, SLC25A15P5,
STPG3, RP11-360A9.3, CYP2C18, TBX10, AC098817.5, AC092578.1, VWC2L, CTD-2312P21.1, HDGFL1, OR56B4, ACAD11, SBK2, RPS6P2, RP11-809N8.6, OFD1P10Y, SLC27A5, IL36RN, OFD1P6Y, IL20RA, AZGP1P1, SLC34A3, RP11-864N7.1, MROH2A, CH507-9B2.2, RBMY2EP,
GAPDHP26, SDR42E1, ADGB, OR51A10P, RP11-747H12.3, ADI1, RP11-45P15.2, SPX, NXPH1, OR51A9P, SLC22A6, SERPINB13, RPL17P11, FAM120B, TPT1P3, NBPF22P, ZNF735, RP11-486B10.4, MTRNR2L9, OR5BK1P, ALOX12P1, RP11-1396O13.13, GCSHP1, RP11-338N12.1, RP11-72M10.5,
COL6A4P1, AC002366.3, RPL7P34, RP11-638I8.1, RP11-295H24.3, PABPC1P8, RP11-744K17.3, RHBDF1P1, RP11-62G11.1, ACTG1P16, IHO1, HMGB3P26, GRB14, RP11-63P12.2, USH1C, LRRC37A12P, AF013593.1, PCGF6, RP11-40B20.1, DHX32, PRR13P7, SCMH1, RNASE13, CTD-2299I21.1, RP11-56P9.11,
RP11-618M23.1, RPS20P1, OR7E125P, RP11-455B2.9, KLF14, TUBBP9, TFAP2E, BMS1P21, RP11-366M4.19, LARP1BP2, DMRT2, INTS7, ZDHHC5, HTR4, RAD54L2, RP1-91J24.1, KIAA0825, RP11-257I8.1, SYT13, EPN2, RP11-288C17.1, RP11-438O11.1, AC066692.3, RPSAP50, DLEC1P1,
PHB1P9, CTD-2514C3.1, PGPEP1L, RP11-272G22.2, AC007562.1, OR51F2, PCSK1, FUT3, AC023283.1, RP11-325K19.2, HSD17B1, RP11-495P10.9, PRSS29P, EIF1P2, CFHR5, FBXO33, INSYN2A, MZT1, AC112198.1, RP11-90D4.4, ARL6IP1P3, DUX4L18, FAHD2CP, SLC22A14, OR1S2,
CTH, TRDMT1, KRT18P42, ZNF267, SMAD7, RP11-177C12.4, RP11-530I17.2, RP11-365F18.3, RPL23P4, HCRTR2, PHB1P19, TOX3, SLC22A8, AC010894.4, ZSCAN29, CLPSL1, DGAT2L7P, PTPRB, RP1-261G23.4, OR4F17, BTF3P13, APLP1, AC091492.2, IFNE, AC129778.2,
HMGB3P12, PFN1P12, RP11-440D17.5, PRPS1P1, SLCO6A1, AC006042.8, KLHL2P1, POTEH, PRODH2, S1PR2, PPIAP28, ZNF519P4, DPF3, FAM166AP2, RP11-438L7.3, GRM8, PNLIPRP1, RP11-630D6.1, RP11-323A7.1, SLC39A12, RP11-211A18.2, GRID2, VTI1BP1, ZNF669, C4orf51
